Organism: Homo sapiens
Source: DSigDB
Evidence: approved drug, PubChem bioassay activity

Targets (3):
- ESR1 (estrogen receptor 1): Potency 5.308 uM; Potency 21.3138 uM; Ratio Potency (uM) 23.8911 uM
- CYP19A1 (cytochrome P450 family 19 subfamily A member 1): Ki 35.0 uM
- AR (androgen receptor): Potency 13.3332 uM

Compound: testolactone
